miRNA-mediated gene silencing (GO:0035195)
Mus musculus, miEAA, GO Annotations mature

microRNAs (104):
mmu-let-7e-5p, mmu-let-7f-5p, mmu-miR-103-3p, mmu-miR-106a-5p, mmu-miR-106b-5p, mmu-miR-107-3p, mmu-miR-10a-3p, mmu-miR-10b-5p, mmu-miR-122-5p, mmu-miR-124-3p, mmu-miR-125a-5p, mmu-miR-125b-5p, mmu-miR-126a-3p, mmu-miR-126a-5p, mmu-miR-128-3p, mmu-miR-133a-3p, mmu-miR-135a-5p, mmu-miR-138-5p, mmu-miR-140-5p, mmu-miR-141-3p, mmu-miR-142a-3p, mmu-miR-143-3p, mmu-miR-144-3p, mmu-miR-145a-5p, mmu-miR-146a-5p,
mmu-miR-149-3p, mmu-miR-152-3p, mmu-miR-155-5p, mmu-miR-15a-5p, mmu-miR-15b-5p, mmu-miR-16-5p, mmu-miR-17-5p, mmu-miR-181a-5p, mmu-miR-181c-5p, mmu-miR-191-5p, mmu-miR-195a-5p, mmu-miR-199a-3p, mmu-miR-199a-5p, mmu-miR-199b-3p, mmu-miR-199b-5p, mmu-miR-19a-3p, mmu-miR-19b-3p, mmu-miR-1a-3p, mmu-miR-200b-3p, mmu-miR-204-5p, mmu-miR-205-5p, mmu-miR-206-3p, mmu-miR-208a-3p, mmu-miR-208b-3p, mmu-miR-20a-5p,
mmu-miR-20b-5p, mmu-miR-210-3p, mmu-miR-211-5p, mmu-miR-214-3p, mmu-miR-21a-5p, mmu-miR-22-3p, mmu-miR-221-3p, mmu-miR-223-3p, mmu-miR-223-5p, mmu-miR-224-5p, mmu-miR-23a-3p, mmu-miR-24-3p, mmu-miR-25-3p, mmu-miR-26a-5p, mmu-miR-27a-3p, mmu-miR-290b-5p, mmu-miR-29a-3p, mmu-miR-29b-1-5p, mmu-miR-29b-3p, mmu-miR-302a-3p, mmu-miR-30b-5p, mmu-miR-30c-5p, mmu-miR-31-5p, mmu-miR-32-5p, mmu-miR-320-3p,
mmu-miR-33-5p, mmu-miR-335-5p, mmu-miR-34a-5p, mmu-miR-34b-5p, mmu-miR-34c-5p, mmu-miR-350-3p, mmu-miR-351-5p, mmu-miR-365-3p, mmu-miR-375-3p, mmu-miR-379-5p, mmu-miR-429-3p, mmu-miR-431-5p, mmu-miR-466g, mmu-miR-467b-5p, mmu-miR-483-3p, mmu-miR-487b-3p, mmu-miR-497a-5p, mmu-miR-499-5p, mmu-miR-505-5p, mmu-miR-511-5p, mmu-miR-687, mmu-miR-7116-5p, mmu-miR-7a-5p, mmu-miR-873a-5p, mmu-miR-9-5p,
mmu-miR-92a-3p, mmu-miR-93-5p, mmu-miR-96-5p, mmu-miR-98-5p
